Gene list: TG(18:2(9Z,12Z)/20:0/20:4(8Z,11Z,14Z,17Z))
Species: Homo sapiens
Database: Harmonizome dataset HMDB Metabolites of Enzymes
Link: http://www.hmdb.ca/metabolites/HMDB52466
Set type: metabolite
Association: protein-metabolite associations by manual literature curation
Measurement: association by literature curation

Genes (34):
APOA1, APOA4, APOA5, APOB, APOC3, APOE, CD36, CEL, CES1, CETP, CPT1A, CPT1B, CPT2, DGAT1, DGAT2, LIPA, LIPC, LIPE, LIPF, LIPG, LPL, MGLL, MOGAT1, MOGAT2, MOGAT3,
MTTP, P4HB, PLB1, PNLIP, PNLIPRP1, PNLIPRP2, PNPLA3, PNPLA4, SLC27A1
